# resistance to anisomycin

Organism: Schizosaccharomyces pombe
Source: PomBase single-locus phenotype annotations

An increased chemical resistance phenotype observed in the vegetative growth phase of the life cycle in which cells grow in the presence of a higher concentration of anisomycin than normal.

Genes whose perturbation gives this phenotype (1):
- bfr1 (plasma membrane brefeldin A efflux transporter Bfr1): bfr1+ (wild_type, Overexpression, cell growth assay) PMID:7646493

Identifier: FYPO:0000924
Synonyms: resistance to anisomycin during vegetative growth; resistant to anisomycin
Parent terms: is a increased resistance to chemical during vegetative growth
